Organism: Danio rerio
Source: FishEnrichr library GO Biological Process 2018
Set type: genes annotated to a Gene Ontology biological process

Genes (51):
dixdc1a, vangl2, tcf7l1a, szl, lrp5, dixdc1b, tob1a, dvl1b, dvl3, axin1, jun, tcf7l2, dot1l, dvl2, ptk7a, sfrp1a, smo, fzd8b, fzd4, fzd3a, kctd15b, pak1, LOC101884738, fzd10, foxh1,
frzb, sfrp1b, ctnnb2, psen1, wnt8a, fzd8a, fzd2, fzd9b, fzd9a, fzd7b, apc, tcf7, fzd5, kctd15a, ndp, tcf7l1b, egf, lef1, lrp6, ids, sfrp2, sfrp5, mllt10, fzd7a, fzd3b,
wnt8b

Gene set: canonical Wnt signaling pathway (GO:0060070)
